Organism: Homo sapiens
Source: Enrichr library Reactome 2022
Set type: genes taking part in a curated pathway
Resource: https://reactome.org/download-data

Genes (74):
- ARID4B (AT-rich interaction domain 4B)
- BAZ2A (bromodomain adjacent to zinc finger domain 2A)
- CCNH (cyclin H)
- CDK7 (cyclin dependent kinase 7)
- DNMT1 (DNA methyltransferase 1)
- DNMT3B (DNA methyltransferase 3 beta)
- DPEP2 (dipeptidase 2)
- ERCC2 (ERCC excision repair 2, TFIIH core complex helicase subunit)
- ERCC3 (ERCC excision repair 3, TFIIH core complex helicase subunit)
- GTF2H1 (general transcription factor IIH subunit 1)
- GTF2H2 (general transcription factor IIH subunit 2)
- GTF2H3 (general transcription factor IIH subunit 3)
- GTF2H4 (general transcription factor IIH subunit 4)
- GTF2H5 (general transcription factor IIH subunit 5)
- H2AB1 (H2A.B variant histone 1)
- H2AC14 (H2A clustered histone 14)
- H2AC19 (H2A clustered histone 19)
- H2AC20 (H2A clustered histone 20)
- H2AC4 (H2A clustered histone 4)
- H2AC6 (H2A clustered histone 6)
- H2AC7 (H2A clustered histone 7)
- H2AJ (H2A.J histone)
- H2AX (H2A.X variant histone)
- H2AZ1 (H2A.Z variant histone 1)
- H2AZ2 (H2A.Z variant histone 2)
- H2BC1 (H2B clustered histone 1)
- H2BC11 (H2B clustered histone 11)
- H2BC12 (H2B clustered histone 12)
- H2BC12L (H2B clustered histone 12 like)
- H2BC13 (H2B clustered histone 13)
- H2BC14 (H2B clustered histone 14)
- H2BC15 (H2B clustered histone 15)
- H2BC17 (H2B clustered histone 17)
- H2BC21 (H2B clustered histone 21)
- H2BC26 (H2B clustered histone 26)
- H2BC3 (H2B clustered histone 3)
- H2BC4 (H2B clustered histone 4)
- H2BC5 (H2B clustered histone 5)
- H2BC9 (H2B clustered histone 9)
- H3-3B (H3.3 histone B)
- H3C13 (H3 clustered histone 13)
- H3C7 (H3 clustered histone 7)
- H4C15 (H4 clustered histone 15)
- HDAC1 (histone deacetylase 1)
- HDAC2 (histone deacetylase 2)
- MNAT1 (MNAT1 component of CDK activating kinase)
- POLR1A (RNA polymerase I subunit A)
- POLR1B (RNA polymerase I subunit B)
- POLR1D (RNA polymerase I and III subunit D)
- POLR1E (RNA polymerase I subunit E)
- POLR1F (RNA polymerase I subunit F)
- POLR1G (RNA polymerase I subunit G)
- POLR1H (RNA polymerase I subunit H)
- POLR2E (RNA polymerase II, I and III subunit E)
- POLR2F (RNA polymerase II, I and III subunit F)
- POLR2H (RNA polymerase II, I and III subunit H)
- POLR2K (RNA polymerase II, I and III subunit K)
- POLR2L (RNA polymerase II, I and III subunit L)
- SAP130 (Sin3A associated protein 130)
- SAP18 (Sin3A associated protein 18)
- SAP30 (Sin3A associated protein 30)
- SAP30BP (SAP30 binding protein)
- SAP30L (SAP30 like)
- SIN3A (SIN3 transcription regulator family member A)
- SIN3B (SIN3 transcription regulator family member B)
- SMARCA5 (SNF2 related chromatin remodeling ATPase 5)
- SUDS3 (SIN3A corepressor complex component SDS3)
- TAF1A (TATA-box binding protein associated factor, RNA polymerase I subunit A)
- TAF1B (TATA-box binding protein associated factor, RNA polymerase I subunit B)
- TAF1C (TATA-box binding protein associated factor, RNA polymerase I subunit C)
- TAF1D (TATA-box binding protein associated factor, RNA polymerase I subunit D)
- TBP (TATA-box binding protein)
- TTF1 (transcription termination factor 1)
- UBTF (upstream binding transcription factor)

Gene list: NoRC Negatively Regulates rRNA Expression R-HSA-427413
